pantetheine hydrolase activity
Homo sapiens, Gene Ontology annotations

Catalysis of the reaction: (R)-pantetheine + H2O = (R)-pantothenate + cysteamine.

Identifier: GO:0017159
Parent terms: is a hydrolase activity, acting on carbon-nitrogen (but not peptide) bonds, in linear amides
Aspect: molecular function
Evidence codes: IBA biological aspect of ancestor; IDA direct assay; IEA electronic annotation; TAS traceable author statement

Genes annotated directly (2):
- VNN2 (vanin 2): enables, IDA PMID:11491533; TAS; IEA; IBA
- VNN1 (vanin 1): enables, IDA PMID:11491533; IDA PMID:25478849; TAS; IEA; 1 more
